HP_APLASIA_HYPOPLASIA_OF_THE_DISTAL_PHALANX_OF_THE_5TH_FINGER
Homo sapiens, MSigDB 2026.2.Hs, Human Phenotype Ontology

Aplasia/Hypoplasia of the distal phalanx of the 5th finger

Exact source: HP:0009239

Members (8):
ARID1B, COL2A1, ERI1, HNRNPR, HOXA13, IGF2, MAU2, SMARCB1
